# Fat-leucocyte

Organism: Homo sapiens
Source: Enrichr library Tabula Sapiens
Set type: marker genes of a cell type
Resource: https://tabula-sapiens-portal.ds.czbiohub.org/

Genes (101):
- ATP5F1E (ATP synthase F1 subunit epsilon)
- MT-ND1 (mitochondrially encoded NADH dehydrogenase 1)
- RPS11 (ribosomal protein S11)
- RPL18A (ribosomal protein L18a)
- SRGN (serglycin)
- RPL7A (ribosomal protein L7a)
- TXNIP (thioredoxin interacting protein)
- RPL29 (ribosomal protein L29)
- RPS13 (ribosomal protein S13)
- RPL10A (ribosomal protein L10a)
- HSP90AB1 (heat shock protein 90 alpha family class B member 1)
- RPL34 (ribosomal protein L34)
- FAU (FAU ubiquitin like and ribosomal protein S30 fusion)
- TMSB4X (thymosin beta 4 X-linked)
- RPL27 (ribosomal protein L27)
- PTMA (prothymosin alpha)
- RPS27 (ribosomal protein S27)
- RPL30 (ribosomal protein L30)
- MT-CO2 (mitochondrially encoded cytochrome c oxidase II)
- RPS8 (ribosomal protein S8)
- ID2 (inhibitor of DNA binding 2)
- RPS28 (ribosomal protein S28)
- MT-CYB (mitochondrially encoded cytochrome b)
- RPLP2 (ribosomal protein lateral stalk subunit P2)
- RPL28 (ribosomal protein L28)
- RPL38 (ribosomal protein L38)
- DDX5 (DEAD-box helicase 5)
- MT-ND3 (mitochondrially encoded NADH dehydrogenase 3)
- MT-ND2 (mitochondrially encoded NADH dehydrogenase 2)
- RPS20 (ribosomal protein S20)
- ZFP36L2 (ZFP36 like 2 zinc finger CCCH-type)
- RPL3 (ribosomal protein L3)
- RPS5 (ribosomal protein S5)
- RPS9 (ribosomal protein S9)
- RPL11 (ribosomal protein L11)
- RPS3A (ribosomal protein S3A)
- RPS6 (ribosomal protein S6)
- FTH1 (ferritin heavy chain 1)
- RPL39 (ribosomal protein L39)
- RPL18 (ribosomal protein L18)
- RPL26 (ribosomal protein L26)
- RPS23 (ribosomal protein S23)
- BTG1 (BTG anti-proliferation factor 1)
- RPL23A (ribosomal protein L23a)
- IL7R (interleukin 7 receptor)
- RPS15 (ribosomal protein S15)
- RACK1 (receptor for activated C kinase 1)
- RPL35 (ribosomal protein L35)
- RPL5 (ribosomal protein L5)
- RPS14 (ribosomal protein S14)
- AREG (amphiregulin)
- CALM1 (calmodulin 1)
- B2M (beta-2-microglobulin)
- RPS27A (ribosomal protein S27a)
- RPL9 (ribosomal protein L9)
- H3-3B (H3.3 histone B)
- RPL27A (ribosomal protein L27a)
- RPS4X (ribosomal protein S4 X-linked)
- RPL14 (ribosomal protein L14)
- RPL21 (ribosomal protein L21)
- RPL19 (ribosomal protein L19)
- RPL37A (ribosomal protein L37a)
- RPL8 (ribosomal protein L8)
- RPL37 (ribosomal protein L37)
- RPSA (ribosomal protein SA)
- EIF1 (eukaryotic translation initiation factor 1)
- RPS25 (ribosomal protein S25)
- RPL41 (ribosomal protein L41)
- CCL4 (C-C motif chemokine ligand 4)
- RPS3 (ribosomal protein S3)
- CXCR4 (C-X-C motif chemokine receptor 4)
- RPL32 (ribosomal protein L32)
- RPS18 (ribosomal protein S18)
- FTL (ferritin light chain)
- RPS15A (ribosomal protein S15a)
- TPT1 (tumor protein, translationally-controlled 1)
- MT-CO1 (mitochondrially encoded cytochrome c oxidase I)
- RPS19 (ribosomal protein S19)
- RPS29 (ribosomal protein S29)
- RPL15 (ribosomal protein L15)
- RPS21 (ribosomal protein S21)
- RPL12 (ribosomal protein L12)
- EEF1A1 (eukaryotic translation elongation factor 1 alpha 1)
- RPS16 (ribosomal protein S16)
- TMSB10 (thymosin beta 10)
- RPLP1 (ribosomal protein lateral stalk subunit P1)
- RPL13A (ribosomal protein L13a)
- JUND (JunD proto-oncogene, AP-1 transcription factor subunit)
- NFKBIA (NFKB inhibitor alpha)
- EEF1B2 (eukaryotic translation elongation factor 1 beta 2)
- RPL6 (ribosomal protein L6)
- RPS2 (ribosomal protein S2)
- MT-ND4 (mitochondrially encoded NADH dehydrogenase 4)
- MT-ATP6 (mitochondrially encoded ATP synthase 6)
- HSP90AA1 (heat shock protein 90 alpha family class A member 1)
- TSC22D3 (TSC22 domain family member 3)
- RPL35A (ribosomal protein L35a)
- MT-CO3 (mitochondrially encoded cytochrome c oxidase III)
- RPS24 (ribosomal protein S24)
- RPS7 (ribosomal protein S7)
- RPL36 (ribosomal protein L36)
